Organism: Mus musculus
Source: miEAA, miRBase Seed family mature

microRNAs (1):
- mmu-miR-3472

microRNA set: AAUAGCC
